# PCGF5 (polycomb group ring finger 5)

Organism: Homo sapiens
Source: ChIP-Atlas target genes
Method: ChIP-seq peaks within 1 kb of the transcription start site, averaged over public experiments; at most 1,000 genes are listed

Genes ranked by mean peak score (9):
- MTRNR2L8 (MT-RNR2 like 8 (pseudogene))
- RGPD2 (RANBP2 like and GRIP domain containing 2)
- RGPD1 (RANBP2 like and GRIP domain containing 1)
- MTRNR2L9 (MT-RNR2 like 9 (pseudogene))
- MTRNR2L2 (MT-RNR2 like 2 (pseudogene))
- MTRNR2L10 (MT-RNR2 like 10 (pseudogene))
- MTRNR2L6 (MT-RNR2 like 6 (pseudogene))
- MSX1 (msh homeobox 1)
- GLIS2 (GLIS family zinc finger 2)
